microRNA set: 4932438A13Rik
Species: Mus musculus
Database: miEAA, miRTarBase mature

microRNAs (2):
- mmu-miR-136-5p
- mmu-miR-223-3p
